Phenotype: nutrient uptake: decreased (tryptophan)
Species: Saccharomyces cerevisiae S288C
Database: Saccharomyces Genome Database phenotype annotations
Parent terms: is a nutrient uptake: decreased

Genes whose perturbation gives this phenotype (3):
- KES1 (oxysterol-binding protein KES1): null, classical genetics PMID:8017104
- TAT1 (amino acid transporter TAT1): overexpression, homozygous diploid, reduced temperature (10°C) PMID:25725023
- SWH1 (oxysterol-binding protein related protein SWH1): null, classical genetics PMID:8017104
